# abl2

Organism: Homo sapiens
Source: Harmonizome dataset GeneRIF Biological Term Annotations
Set type: biological term
Association: gene-biological term associations from literature-supported statements describing functions of genes
Measurement: association by literature curation

ABL proto-oncogene 2, non-receptor tyrosine kinase. This gene encodes a member of the Abelson family of nonreceptor tyrosine protein kinases. The protein is highly similar to the c-abl oncogene 1 protein, including the tyrosine kinase, SH2 and SH3 domains, and it plays a role in cytoskeletal rearrangements through its C-terminal F-actin- and microtubule-binding sequences. This gene is expressed in both normal and tumor cells, and is involved in translocation with the ets variant 6 gene in leukemia. Multiple alternatively spliced transcript variants encoding different protein isoforms have been found for this gene. [provided by RefSeq, Nov 2009] (NCBI Entrez Gene Database, 27)

Genes (2):
MIR20A, ABL2
